Merkel cell carcinoma
Mus musculus, Alliance of Genome Resources disease annotations

A skin carcinoma that is characterized by the presence of a trabecular glandular architectural pattern.

Identifier: DOID:3965
Synonyms: Merkel cell cancer; Merkel cell tumor; Merkle tumors; trabecular adenocarcinoma; trabecular carcinoma
Parent terms: is a neuroendocrine carcinoma; is a skin carcinoma; is a Polyomavirus Infections; is a Tumor Virus Infections
Evidence codes: IEA electronic annotation

Associated genes (3):
- Cd68 (CD68 antigen): marker via orthology, IEA based on CD68 (Hsa)
- Fgfr3 (fibroblast growth factor receptor 3): marker via orthology, IEA based on FGFR3 (Hsa)
- Spa17 (sperm autoantigenic protein 17): marker via orthology, IEA based on SPA17 (Hsa)
